PKMYT1
Homo sapiens, Harmonizome dataset Pathway Commons Protein-Protein Interactions

protein kinase, membrane associated tyrosine/threonine 1. This gene encodes a member of the serine/threonine protein kinase family. The encoded protein is a membrane-associated kinase that negatively regulates the G2/M transition of the cell cycle by phosphorylating and inactivating cyclin-dependent kinase 1. The activity of the encoded protein is regulated by polo-like kinase 1. Alternatively spliced transcript variants encoding multiple isoforms have been observed for this gene. [provided by RefSeq, May 2012] (NCBI Entrez Gene Database, 9088)

Link: http://www.ncbi.nlm.nih.gov/gene/9088
Set type: interacting protein
Association: protein-protein associations from low-throughput or high-throughput protein-protein interaction data
Measurement: association by data aggregation

Genes (269):
AAK1, AAR2, ABL1, ABL2, ACOX3, ACTB, ACTN4, ACTR3, ACVR1, ACVR1B, ACVR2B, ADAM28, ADCK1, ADK, AFF4, AHNAK, AHRR, ALDOA, ALPK3, ANAPC1, ANAPC2, ANAPC4, ANAPC5, ANAPC7, ANP32A,
ANXA2, ANXA4, ANXA8, ANXA8L1, AP2A1, AP2B1, AP2M1, ARAF, ARF4, ATAD3B, ATF2, ATP5F1A, ATP5F1B, ATP5F1C, AURKA, AURKB, AZI2, BCL2, BCR, BMP2K, BMPR1A, BRAF, BRD3, BRD4, BSG,
BTK, C2CD5, CA2, CAD, CAMK2B, CAMK2D, CAMK2G, CAMKK2, CAPZA2, CCNA1, CCNA2, CCNB1, CCNB2, CCNE1, CCNE2, CCNH, CCNO, CDC23, CDC25C, CDC27, CDK1, CDK12, CDK13, CDK17, CDK2,
CDK5, CDK7, CDK9, CDKN1A, CDKN1B, CDKN1C, CKS1B, CKS2, CLK1, COQ8A, CORO1C, CPS1, CSK, CSNK1A1, CSNK1D, CSNK1E, CSNK1G3, CSNK2A1, CSNK2A2, CSNK2B, DCK, DCTPP1, DDR1, DDX5, DOK1,
DOK2, DYNC1H1, DYRK1A, EFTUD2, EIF2AK1, EIF2AK4, EIF3J, EIF4A1, EPHA7, EPHB1, EPHB2, EPHB4, ESPL1, EZR, FER, FGFR1, FOLR1, FRYL, FYN, G3BP1, GAK, GAPVD1, GDI2, GFPT1, GNAI2,
GNB1, GNB2, GNB4, GRAMD1A, GSK3A, GSK3B, HCK, HIPK1, HNRNPA1, HNRNPA1L2, HNRNPU, HRNR, HSP90AB1, IDE, INPPL1, IQGAP1, JAK1, JAK2, KIF24, KIT, LIMK1, LIMK2, LSM14A, LYN, MAD1L1,
MAP2K2, MAP3K11, MAP3K2, MAP3K3, MAP3K4, MAP4K2, MAP4K5, MAPK1, MAPK10, MAPK14, MAPK3, MAPK6, MAPK8, MAPK9, MARK1, MARK2, MARK3, MARK4, MELK, MISP, MLLT1, MNAT1, MTOR, NCK2, NEK11,
NEK9, NEXN, NLK, NQO2, NRF1, NSUN2, NTRK1, PAK4, PALM2AKAP2, PDE4A, PDHA1, PDLIM7, PDPK1, PGK1, PHGDH, PIN1, PIP4K2C, PKM, PKN1, PKN3, PLK1, PLK4, PPIA, PPL, PPP1CA,
PPP1R12A, PRKAA1, PRKAB1, PRKAB2, PRKCA, PRKCB, PRKCD, PRKCQ, PRKD2, PRKDC, PRPF8, PTK2, PTK2B, PTPN18, RIPK2, RPS6KA1, RPS6KA2, RPS6KA3, SACK1A, SEC16A, SERPINB5, SHC1, SIK2, SIK3, SKP1,
SKP2, SLK, SNRNP200, SNRNP40, SPECC1, SPEG, SPRR2A, SPRR2B, SPRR2E, SPTBN2, SRC, SRRM2, SSB, SSBP1, STEAP3, STK16, SVIL, SYK, TANK, TAOK1, TAOK3, TBK1, TBKBP1, TEC, TESK2,
TGFBR1, TGOLN2, TJP1, TMEM94, TMOD3, TMX1, TNFRSF14, TNIK, TNK1, TNK2, TRIM29, TTN, TUBA1B, TYK2, TYMP, UBC, ULK3, WEE1, YES1
